Organism: Homo sapiens
Source: Harmonizome dataset GeneSigDB Published Gene Signatures
Set type: PubMedID
Association: gene-PubMedID associations by PubMedID of publication reporting gene signature
Measurement: association by data aggregation

Genes (7):
- JUNB (JunB proto-oncogene, AP-1 transcription factor subunit)
- FOSB (FosB proto-oncogene, AP-1 transcription factor subunit)
- HEY1 (hes related family bHLH transcription factor with YRPW motif 1)
- GADD45B (growth arrest and DNA damage inducible beta)
- KLF4 (KLF transcription factor 4)
- SIAH2 (siah E3 ubiquitin protein ligase 2)
- EGR2 (early growth response 2)

Gene list: 16501597-Table2
Study: PMID:16501597
Link: http://genesigdb.org/genesigdb/signaturedetail.jsp?signatureId=16501597-Table2
